# HERBIMYCIN A

Organism: Homo sapiens
Source: DGIdb

Targets (8):
- BCR (BCR activator of RhoGEF and GTPase): NCI
- CD9 (CD9 molecule): NCI
- ERCC1 (ERCC excision repair 1, endonuclease non-catalytic subunit): NCI
- FLT3 (fms related receptor tyrosine kinase 3): NCI
- MARCKSL1 (MARCKS like 1): NCI
- PIK3CA (phosphatidylinositol-4,5-bisphosphate 3-kinase catalytic subunit alpha): NCI
- PLAU (plasminogen activator, urokinase): NCI
- SRC (SRC proto-oncogene, non-receptor tyrosine kinase): TTD
